Transcription factor: INSM2 (INSM transcriptional repressor 2)
Species: Homo sapiens
Database: ChEA3 tissue library, ovary
Content: genes co-expressed with the factor in samples of this tissue

Co-expressed genes (300):
RP11-64B16.2, HNRNPA1P60, AC023128.2, ZNF736P8Y, RP11-365H23.1, RP11-481A20.10, RP11-5A11.2, NTSR2, OR7E117P, AC006328.1, AC012005.2, RP11-42O15.2, THAP12P2, RPL5P18, HIGD1C, RP11-310H4.6, RPL12P14, RP11-332O19.2, RP11-18B3.3, RP3-415N12.1, AL121657.4, CTA-415G2.2, AC005776.1, HNRNPA1P73, BTBD10P2,
MTND1P34, RP11-317B7.2, COX6CP8, RP13-93L13.1, FAM133CP, CTAGE11P, NPM1P28, MTND2P40, RP11-2G17.1, ETF1P1, GPX1P2, BNIP3P29, MTCO3P17, SETP11, RP11-204E4.4, HNRNPA1P11, RP11-107K17.2, AC092106.1, TERF1P1, SETP22, RPL21P32, FARSBP1, PPATP1, RP11-359H18.2, RAB41,
FYB1, CTD-2083E4.5, AC138517.6, IL6STP1, MPHOSPH8, POLR3C, AGGF1P3, RP11-102M11.1, HNRNPKP3, OR4A14P, CDCA3, HNRNPA1P36, RP11-484D2.3, RP11-257I8.1, HORMAD1, RP11-1217F2.9, SCG3, RPS10P3, CNOT6LP1, CBX3P5, ETV3L, HNRNPCP8, AC139103.1, RPL31P58, MTND4P13,
RP11-193I22.2, RP11-302F12.2, SEPTIN14P12, AC124914.3, RP3-405J10.5, RP11-1074O12.1, ZFP30, HNRNPA1P37, AC126544.4, HNRNPA1P13, TUBB8B, WFIKKN2, SAPCD2P1, TLK1P1, AC105402.2, RP11-476I15.6, NUS1P3, RP11-365O16.5, RP11-174F8.1, CICP17, RP11-616M17.1, RP6-24A23.6, RP11-973N13.2, CCDC30, AC007326.9,
IL33R, RP11-382H24.2, MEIS3, RPL31P7, ZNF629, AC009963.6, DUTP2, RPL21P129, RPL12P4, RP11-478B9.3, CPLANE1, ZNF849P, GSX2, RP11-365D23.4, CLRN1, RP11-252O18.3, KRABD2, RP11-432M8.3, TUBAP1, RP11-307E17.11, HNRNPA1P33, GIMAP6, DCAF13P3, RPL17P26, AP000866.1,
ELOVL6, RP11-744D14.1, ERMN, SETP3, LSMEM1, TAS2R19, MTA3, ARID3C, RP11-646I6.3, SEL1L2, RP11-22B10.3, IGKV3D-31, RNF4, CDK20, UBTFL9, RPL17P20, HNRNPDP1, SETP20, SETP14, CHCHD3P3, CYP3A7-CYP3A51P, KRTAP4-1, NECTIN1, MKRN2OS, VSX2,
KIF5B, DORIP1, RPS13P2, TTC9B, RP11-56B16.2, IMMP1LP1, LHFPL5, RPL5P17, TAS2R63P, IKZF3, CTAGE16P, ARSLP1, HSP90B3P, GMEB1, DYNLT2, SCRT2, SOX9, HNRNPA1P43, CHCHD2P2, HNRNPA1P52, VN1R81P, B3GAT2, NDUFB9P2, ZNF507, HSPA14,
HOXD10, ZBTB24, RP11-1348G14.7, HNRNPA1P12, RPL21P127, AIFM3, RPS3AP39, RP11-531F16.3, RP11-927P21.5, SLC25A52, MTND4LP5, CACNG3, PDCL3P4, NF1P12, BOLA3P3, LDHBP2, AC004019.10, GOLGA6L11P, RPS3AP46, PRKCG, CTC-463N11.1, CALM2P4, RP13-26D14.2, RP11-729L2.2, LINGO1,
RP11-383J24.2, RP11-474L11.5, E2F6P4, RAB39A, PHF21B, RP11-321E2.9, HSPA8P11, CUL4AP1, RPS4XP1, SETP5, SLC16A6P1, RP11-274J2.1, UBE2V1P2, USP9YP21, RP11-9D8.1, MED6, U91328.2, RP11-58A17.2, NAXE, RP11-321E2.8, PFN1P2, SSR4P1, HSPA8P18, CFAP58, IGLVIVOR22-2,
TYW3, NPM1P24, RP11-557F20.2, PRKXP1, KRT8P22, FZD4, NDE1, HBM, AADAT, NPM1P48, RPL12P17, AC079248.1, RHOXF2B, CROCCP4, KIAA1143, RPL9P25, PCDHA13, AC005014.5, RP4-714D9.4, PDPK2P, CPNE2, OPRD1, RP11-446E9.1, MTCO1P40, CTD-2542C24.14,
TOMM20L, HNRNPA1P15, TMX2P1, LGI2, NOTCH2NLA, MTND6P4, EEF1A1P31, HNRNPA3P8, NKAPP1, GPR171, PLEKHA4, SLC9A7, HS6ST3, CSNK2A3, HAUS6P1, SETP21, ZCCHC9, RNF144A, OR7E33P, RBP2, THAP12P3, RP11-206F17.2, SP2, RP11-561N12.2, RP11-673D15.9,
LRR1, HMGB3P15, SETSIP, CYP4F24P, ARF1P2, RMI1, OCLM, RPS4XP13, OTUD3, AC009133.23, RPL29P24, KCNK2, CTC-273B12.7, CIBAR1P1, RP11-39C10.1, HNRNPA1P39, RPL12P33, RPS15AP10, GOLM2P1, RP11-382N13.1, GPR135, PCSK1, RPS4XP17, EPHB3, LHX2
